Organism: Xenopus tropicalis
Source: Gene Ontology annotations
Aspect: biological process
Evidence codes: IBA biological aspect of ancestor

Genes annotated directly (2):
- pdcd10 (programmed cell death 10): involved in, IBA
- vcpip1 (valosin containing protein (p97)/p47 complex interacting protein 1): involved in, IBA

GO term: Golgi reassembly
The reformation of the Golgi following its breakdown and partitioning contributing to Golgi inheritance.
Identifier: GO:0090168
Synonyms: Golgi apparatus reassembly
Parent terms: is a Golgi organization; is a cellular component assembly; part of Golgi inheritance
